Organism: Homo sapiens
Source: Enrichr library PheWeb 2019
Set type: genes mapped to variants associated with a trait
Resource: http://pheweb.sph.umich.edu/

Genes (14):
- RFX3 (regulatory factor X3)
- EEPD1 (endonuclease/exonuclease/phosphatase family domain containing 1)
- KCNT2 (potassium sodium-activated channel subfamily T member 2)
- PTPRD (protein tyrosine phosphatase receptor type D)
- GDF10 (growth differentiation factor 10)
- LRPAP1 (LDL receptor related protein associated protein 1)
- RIMS4 (regulating synaptic membrane exocytosis 4)
- PRKG1 (protein kinase cGMP-dependent 1)
- CELSR1 (cadherin EGF LAG seven-pass G-type receptor 1)
- KCNK15 (potassium two pore domain channel subfamily K member 15)
- FRG2B (FSHD region gene 2 family member B)
- TNKS (tankyrase)
- ENOX1 (ecto-NOX disulfide-thiol exchanger 1)
- LRRC3B (leucine rich repeat containing 3B)

Gene list: Retinal hemorrhage/ischemia
